# Abdominal sepsis

Organism: Homo sapiens
Source: DisGeNET, all sources
Class: Disease or Syndrome

Score below 0.1, mostly text-mined (18):
S100A9, ALB, CD40LG, TNC, IL6, ITGAL, ITGAM, ITGB2, MMP9, P2RX7, RAC1, RNASE1, S100A8, ABCC8, TREM1, ABCC11, IL33, NLRP6

UMLS: C1141926
